poly(a) binding
Homo sapiens, Harmonizome dataset GO Molecular Function Annotations 2015

Interacting selectively and non-covalently with a sequence of adenylyl residues in an RNA molecule, such as the poly(A) tail, a sequence of adenylyl residues at the 3' end of eukaryotic mRNA. (Gene Ontology, GO_0008143)

Link: http://amigo.geneontology.org/amigo/term/GO:0008143
Set type: molecular function

Genes (12):
- SYNCRIP (synaptotagmin binding cytoplasmic RNA interacting protein)
- KHDRBS1 (KH RNA binding domain containing, signal transduction associated 1)
- PABPC3 (poly(A) binding protein cytoplasmic 3)
- DDX3X (DEAD-box helicase 3 X-linked)
- ZC3H14 (zinc finger CCCH-type containing 14)
- PABPC1 (poly(A) binding protein cytoplasmic 1)
- EIF4A3 (eukaryotic translation initiation factor 4A3)
- TIA1 (TIA1 cytotoxic granule associated RNA binding protein)
- PABPC4 (poly(A) binding protein cytoplasmic 4)
- DDX1 (DEAD-box helicase 1)
- RBPMS (RNA binding protein, mRNA processing factor)
- KHDRBS2 (KH RNA binding domain containing, signal transduction associated 2)
